# osteogenesis imperfecta type 3

Organism: Rattus norvegicus
Source: Rat Genome Database disease ontology annotations
Evidence codes: ISO sequence orthology; ISS sequence or structural similarity

An osteogenesis imperfecta that is characterized by progressive limb and spinal deformity and normal sclerae and has material basis in mutations in the COL1A1 gene on chromosome 17q21.33 or the COL1A2 gene on chromosome 7q21.3.

Genes annotated directly (10):
- Col11a1 (collagen type XI alpha 1 chain): ISO from ClinVar PMID:25741868
- Col1a1 (collagen type I alpha 1 chain): ISO from CTD; ISO from OMIM; ISO from ClinVar PMID:10739762; 1 more
- Wnt1 (Wnt family member 1): ISO from ClinVar PMID:25741868
- P3h1 (prolyl 3-hydroxylase 1): ISO from ClinVar PMID:22615817
- Col5a2 (collagen type V alpha 2 chain): ISO from ClinVar PMID:25741868
- Smpd3 (sphingomyelin phosphodiesterase 3): ISS from MouseDO
- Col1a2 (collagen type I alpha 2 chain): ISO from CTD; ISO from OMIM; ISO from ClinVar PMID:11359465; 1 more
- Serpinf1 (serpin family F member 1): ISO from ClinVar PMID:25741868
- Bmp1 (bone morphogenetic protein 1): ISO from ClinVar PMID:25741868
- Fkbp10 (FKBP prolyl isomerase 10): ISO from ClinVar PMID:25741868

Identifier: DOID:0110339
Synonyms: OI3; OI, type III; osteogenesis imperfecta type III
Parent terms: is a autosomal dominant disease; is a osteogenesis imperfecta
